Organism: Rattus norvegicus
Source: Gene Ontology annotations
Aspect: molecular function
Evidence codes: ISO sequence orthology

Genes annotated directly (1):
- Abcg2 (ATP binding cassette subfamily G member 2): enables, ISO

GO term: ABC-type sulfate transporter activity
Enables the transfer of a solute or solutes from one side of a membrane to the other according to the reaction: ATP + H2O + sulfate(out) = ADP + phosphate + sulfate(in).
Identifier: GO:0015419
Synonyms: sulfate ABC transporter
Parent terms: is a sulfate transmembrane transporter activity; is a ABC-type transporter activity
